Brain - Caudate (Basal Ganglia) Male 40-49
Homo sapiens, Enrichr library GTEx Tissues V8 2023

Set type: genes expressed above or below average in a tissue or tissue sample
Resource: https://gtexportal.org/home/

Up-regulated or higher (100):
- SLC24A2 (solute carrier family 24 member 2)
- ARPP21 (cAMP regulated phosphoprotein 21)
- SLC35D3 (solute carrier family 35 member D3)
- RANBP3L (RAN binding protein 3 like)
- MZT1 (mitotic spindle organizing protein 1)
- GPC5 (glypican 5)
- ONECUT2 (one cut homeobox 2)
- POU3F4 (POU class 3 homeobox 4)
- HS3ST5 (heparan sulfate-glucosamine 3-sulfotransferase 5)
- CORT (cortistatin)
- GNG7 (G protein subunit gamma 7)
- CABLES1 (Cdk5 and Abl enzyme substrate 1)
- CYP46A1 (cytochrome P450 family 46 subfamily A member 1)
- ST8SIA3 (ST8 alpha-N-acetyl-neuraminide alpha-2,8-sialyltransferase 3)
- TTYH1 (tweety family member 1)
- CST3 (cystatin C)
- GRM3 (glutamate metabotropic receptor 3)
- PCP4L1 (Purkinje cell protein 4 like 1)
- CHAT (choline O-acetyltransferase)
- HPCA (hippocalcin)
- LRRC7 (leucine rich repeat containing 7)
- MLC1 (modulator of VRAC current 1)
- SLC25A23 (solute carrier family 25 member 23)
- NDP (norrin cystine knot growth factor NDP)
- CACNG4 (calcium voltage-gated channel auxiliary subunit gamma 4)
- ENTPD3 (ectonucleoside triphosphate diphosphohydrolase 3)
- PLCB1 (phospholipase C beta 1)
- HHIPL1 (HHIP like 1)
- PDE1B (phosphodiesterase 1B)
- DACH1 (dachshund family transcription factor 1)
- METRN (meteorin, glial cell differentiation regulator)
- FKBP1B (FKBP prolyl isomerase 1B)
- OPALIN (oligodendrocytic myelin paranodal and inner loop protein)
- ANO3 (anoctamin 3)
- SYNDIG1L (synapse differentiation inducing 1 like)
- GABRG1 (gamma-aminobutyric acid type A receptor subunit gamma1)
- ACBD7 (acyl-CoA binding domain containing 7)
- RGS20 (regulator of G protein signaling 20)
- NTSR2 (neurotensin receptor 2)
- RASD2 (RASD family member 2)
- MC4R (melanocortin 4 receptor)
- PSD2 (pleckstrin and Sec7 domain containing 2)
- LGI1 (leucine rich glioma inactivated 1)
- OTOF (otoferlin)
- PTPN5 (protein tyrosine phosphatase non-receptor type 5)
- NR2E1 (nuclear receptor subfamily 2 group E member 1)
- ENHO (energy homeostasis associated)
- ALDH7A1 (aldehyde dehydrogenase 7 family member A1)
- STRIP2 (striatin interacting protein 2)
- LRRN1 (leucine rich repeat neuronal 1)
- PCP4 (Purkinje cell protein 4)
- PLPPR1 (phospholipid phosphatase related 1)
- CPE (carboxypeptidase E)
- AMBN (ameloblastin)
- PDE10A (phosphodiesterase 10A)
- SCN4B (sodium voltage-gated channel beta subunit 4)
- SLC1A2 (solute carrier family 1 member 2)
- BAALC (BAALC binder of MAP3K1 and KLF4)
- GNAL (G protein subunit alpha L)
- IFNA6 (interferon alpha 6)
- CTXN1 (cortexin 1)
- LRRC10B (leucine rich repeat containing 10B)
- SIX3 (SIX homeobox 3)
- FBXL16 (F-box and leucine rich repeat protein 16)
- PLSCR5 (phospholipid scramblase family member 5)
- GABRA2 (gamma-aminobutyric acid type A receptor subunit alpha2)
- GPR139 (G protein-coupled receptor 139)
- SPEF1 (sperm flagellar and cilia associated 1)
- TMEFF1 (transmembrane protein with EGF like and two follistatin like domains 1)
- AQP4 (aquaporin 4)
- VAX1 (ventral anterior homeobox 1)
- KCNH4 (potassium voltage-gated channel subfamily H member 4)
- RIC8B (RIC8 guanine nucleotide exchange factor B)
- RGS14 (regulator of G protein signaling 14)
- JAKMIP1 (janus kinase and microtubule interacting protein 1)
- GPR88 (G protein-coupled receptor 88)
- GAD2 (glutamate decarboxylase 2)
- ARPP19 (cAMP regulated phosphoprotein 19)
- SP9 (Sp9 transcription factor)
- DRD1 (dopamine receptor D1)
- PON2 (paraoxonase 2)
- RESP18 (regulated endocrine specific protein 18)
- PPP3CA (protein phosphatase 3 catalytic subunit alpha)
- ATP2B1 (ATPase plasma membrane Ca2+ transporting 1)
- RLBP1 (retinaldehyde binding protein 1)
- TMEM158 (transmembrane protein 158)
- RGS9 (regulator of G protein signaling 9)
- ANKRD34B (ankyrin repeat domain 34B)
- FAM171B (family with sequence similarity 171 member B)
- AKAP5 (A-kinase anchoring protein 5)
- DGKB (diacylglycerol kinase beta)
- KCTD17 (potassium channel tetramerization domain containing 17)
- DLX6 (distal-less homeobox 6)
- ETNPPL (ethanolamine-phosphate phospho-lyase)
- TAC1 (tachykinin precursor 1)
- PPP1R1B (protein phosphatase 1 regulatory inhibitor subunit 1B)
- GABRA4 (gamma-aminobutyric acid type A receptor subunit alpha4)
- MEGF10 (multiple EGF like domains 10)
- GPR85 (G protein-coupled receptor 85)
- LRTM2 (leucine rich repeat transmembrane protein 2)
